# GOBP_ANIMAL_ORGAN_MATURATION

Organism: Homo sapiens
Source: MSigDB 2026.2.Hs, GO biological process

animal organ maturation

Members (24):
- PAX2 (paired box 2)
- MBTPS2 (membrane bound transcription factor peptidase, site 2)
- ADAMTS12 (ADAM metallopeptidase with thrombospondin type 1 motif 12)
- GREM1 (gremlin 1, DAN family BMP antagonist)
- FGFR3 (fibroblast growth factor receptor 3)
- ZBTB16 (zinc finger and BTB domain containing 16)
- EBP (EBP cholestenol delta-isomerase)
- LEP (leptin)
- ADAMTS7 (ADAM metallopeptidase with thrombospondin type 1 motif 7)
- SEMA4D (semaphorin 4D)
- IGF1 (insulin like growth factor 1)
- BMP2 (bone morphogenetic protein 2)
- PHOSPHO1 (phosphoethanolamine/phosphocholine phosphatase 1)
- CCDC154 (coiled-coil domain containing 154)
- GH1 (growth hormone 1)
- PTH (parathyroid hormone)
- PLXNB1 (plexin B1)
- RHOA (ras homolog family member A)
- ACTN3 (actinin alpha 3)
- RYR1 (ryanodine receptor 1)
- RFLNA (refilin A)
- XYLT1 (xylosyltransferase 1)
- LTF (lactotransferrin)
- RFLNB (refilin B)

Exact source: GO:0048799
